Organism: Mus musculus
Source: Gene Ontology annotations
Aspect: molecular function
Evidence codes: IBA biological aspect of ancestor; IEA electronic annotation; ISO sequence orthology; ISS sequence or structural similarity

Genes annotated directly (1):
- Pdgfrb: enables, IEA; ISS; IBA; ISO

GO term: platelet-derived growth factor beta-receptor activity
Combining with platelet-derived growth factor isoform PDGF-BB or PDGF-AB to initiate a change in cell activity.
Identifier: GO:0005019
Synonyms: PDGF beta-receptor activity
Parent terms: is a platelet-derived growth factor receptor activity
